Organism: Rattus norvegicus
Source: Rat Genome Database disease ontology annotations
Evidence codes: ISO sequence orthology

Genes annotated directly (1):
- Cfap418 (cilia and flagella associated protein 418): ISO from OMIM; ISO from ClinVar PMID:25741868

Disease: Bardet-Biedl syndrome 21
A Bardet-Biedl syndrome that is characterized by obesity, postaxial polydactyly, retinal degeneration, and mild cognitive impairment and that has material basis in homozygous mutation in the C8ORF37 gene on chromosome 8q22.
Identifier: DOID:0081010
Synonyms: BBS21
Parent terms: is a Bardet-Biedl syndrome
